# hypospadias

Organism: Xenopus laevis
Source: Alliance of Genome Resources disease annotations
Evidence codes: IEA electronic annotation

A physical disorder characterized by an abnormally placed urethral opening on the underside of the penis or on the perineum.

Associated genes (12):
- ar.L (androgen receptor L homeolog): implicated via orthology, IEA based on AR (Hsa)
- cyp1a1.L (cytochrome P450 family 1 subfamily A member 1 L homeolog): implicated via orthology, IEA based on CYP1A1 (Hsa)
- cyp1a1.S (cytochrome P450 family 1 subfamily A member 1 S homeolog): implicated via orthology, IEA based on CYP1A1 (Hsa)
- esr2.L (estrogen receptor 2 L homeolog): implicated via orthology, IEA based on ESR2 (Hsa)
- fos.L (FBJ murine osteosarcoma viral oncogene homolog L homeolog): marker via orthology, IEA based on FOS (Hsa)
- fos.S (FBJ murine osteosarcoma viral oncogene homolog S homeolog): marker via orthology, IEA based on FOS (Hsa)
- gstm1.S (glutathione S-transferase mu 1 S homeolog): implicated via orthology, IEA based on GSTM1 (Hsa)
- gstt1.L (glutathione S-transferase theta 1 L homeolog): implicated via orthology, IEA based on GSTT1 (Hsa)
- mamld1.L (mastermind like domain containing 1 L homeolog): implicated via orthology, IEA based on MAMLD1 (Hsa)
- mamld1.S (mastermind like domain containing 1 S homeolog): implicated via orthology, IEA based on MAMLD1 (Hsa)
- srd5a2.L (steroid 5 alpha-reductase 2 L homeolog): implicated via orthology, IEA based on SRD5A2 (Hsa)
- srd5a2.S (steroid 5 alpha-reductase 2 S homeolog): implicated via orthology, IEA based on SRD5A2 (Hsa)

Further genes annotated to more specific terms (6):
hoxa13.L, hoxa13.S, kctd1.L, kctd1.S, mid1.L, mid1.S

Identifier: DOID:10892
Synonyms: familial hypospadias; hypospadia
Parent terms: is a physical disorder; is a penile disease; is a Urogenital Abnormalities
Child terms with annotated genes: Opitz GBBB syndrome (2); Guttmacher syndrome (2); scalp-ear-nipple syndrome (2)
